vascular disease (part 1 of 2)
Homo sapiens, Harmonizome dataset DISEASES Text-mining Gene-Disease Association Evidence Scores

A cardiovascular system disease that primarily affects the blood vessels which includes the arteries, veins and capillaries that carry blood to and from the heart. (Human Disease Ontology, DOID_178)

Set type: disease
Association: gene-disease associations from automated text-mining of biomedical literature
Measurement: association by text-mining

Genes (4571):
AAAS, REN, ACE, PLAT, CRP, NOS3, APOE, INS, ALB, SOD2, APOB, EDN1, ICAM1, KNG1, NPPA, MPO, VCAM1, VWF, TNF, AGT, IL6, PRTN3, SELP, CAT, SERPINC1,
APOA1, CASP3, LPA, LDLR, F2, PLG, DECR1, MMP9, CCL2, F3, COG2, F5, SELE, AKT1, ADAMTS13, HMOX1, DNAH8, LEP, SERPINE1, EDNRA, PGF, MTHFR, GPX1, IL1B, GPX4,
GPX5, SCARB1, PPARG, NR3C2, GOT2, AGTR1, VEGFA, ABCA1, PON1, MMP2, HSPA4, FLT1, CETP, GOT1, DNTT, CYP11B2, FBN1, BAX, JUN, TGFB1, POMC, PDE5A, LPL, ADM, SERPING1,
THBD, TLR4, NPR1, PROS1, BMPR2, OLR1, PTGS2, MGAM, PPARA, TNNT2, ITGA2B, GUCY2C, CD36, FN1, SCARB2, FGF2, NOTCH3, HIF1A, NOTCH4, CD79A, IGF1, PPBP, F7, FOS, ACE2,
TNNI3, PLA2G1B, CD4, F8, BDNF, RBFOX3, AVP, HMGCR, CST3, HSD11B2, RETN, PTGIR, HBA2, NPY, CD40LG, ITGAM, NPPB, ADD1, PTH, HBA1, HMGB1, NOS2, ABCG1, WNK4, NOX4,
EPHX2, PLA2G7, TIMP1, MME, GJA1, LCAT, CYBA, IL10, CXCL8, CALM1, ALPL, CD68, PF4, CALM2, HSPD1, ALPP, CALM3, MAP2, ALPG, APOC3, GNB3, UTS2, SPP1, EDA, MLX,
ADORA1, NOX1, MMD, ELANE, APOA2, TAC1, KDR, WNK1, PARP1, TFPI, GFAP, PIK3C2A, ANGPT1, F2R, MB, NOTCH1, CD34, S100B, AGER, FBXL20, TSPO, ADRB1, HPR, NGF, CABIN1,
CALCA, MAPK8, APOH, HP, PDGFB, STAT3, MAPK3, SLC8A1, TLR2, ACVRL1, ANXA5, SST, MMP1, PAPPA, CCR2, PCNA, GSR, HSPA1A, ACTA2, GGT1, DCX, C5AR1, CXCL12, FTH1, ESAM,
XDH, CBS, CAV1, PCLAF, SELL, LCN2, RAC1, F12, ETV3, FTL, RAC3, CDH5, PTGS1, SRC, AMH, SELENBP1, MMP3, CD40, ESR1, TBXAS1, NR3C1, FGF1, SLC12A3, SERPINF2, ADRB2,
CAST, BCL2L1, NFKBIA, PLN, PLTP, PTGIS, DBH, NES, CREB1, CMA1, BCHE, KLKB1, CRH, TF, PPP1R12A, NGB, GHRL, OCLN, TIMP2, TGFBR1, EGR1, AIF1, SMUG1, SIRT1, SLC1A2,
SOD3, NPS, FABP4, TXN, AQP4, TGFBR2, TNFRSF1B, MGP, NAMPT, MBTPS1, CSN1S1, IL1RN, CX3CR1, TNFRSF11B, LGALS13, HLA-C, CASP9, ITGA2, ASIC1, CCN2, GCG, LIPG, NPPC, ADCY2, KLK1,
MAPK14, AIFM1, PPIG, DUOX1, PROM1, AHSG, NT5E, APLNR, EPO, LOX, TBXA2R, GLB1, ATP1A1, DPP4, JAK2, CYP2J2, ANGPT2, C1S, ATP6AP2, CADM1, ALOX5, CA4, NOS1, MTOR, TH,
DUOX2, IL18, TP53, HSD11B1, ELN, CARD17P, GRIN2B, GAPDH, BCL2, PDE4D, BDKRB2, PON2, THBS1, GJA4, PCSK9, CTSS, SLC25A16, INSR, IL1A, ERAS, GSTA1, PLAU, EDNRB, NEDD4L, FGD1,
ACHE, SGK1, SHBG, GSTA4, DLL1, ARHGEF12, ALOX5AP, GSTA3, PRRC2A, CYP11B1, GSTA2, NFE2L2, ITGB3, NPR3, LEPR, GRIN2A, KCNMA1, GDNF, CASP8, CLDN5, EVL, C3, RGS2, CCR5, CA8,
ENO2, CYP7A1, ADCYAP1, SELPLG, AFP, TNFRSF1A, EFEMP2, CTSG, CPB2, BECN1, ABCG5, FASLG, TTR, CXCL10, IL2, ACTB, ADO, ECE1, MIF, MAPT, KL, CNR1, ACTG1, IRX2-DT, UCP2,
CYCS, TAGLN, EIF2AK3, PNMT, CD63, SEBOX, SMAD2, MYOCD, HSP90AA1, PTGDS, CA1, F10, ADRA1D, CP, MMP12, FOXP3, KLF2, SCNN1G, CD59, SERPINB1, ATP2B1, TJP1, MMP14, FABP3, ENPEP,
MTTP, MPIG6B, IRS1, KCNJ13, COL3A1, KCNA5, HBEGF, AFG2A, ITGAL, SERPIND1, RTN4, MPLKIP, ATP12A, TRPV1, ATP4A, NR1H3, TRPM7, VIP, MFAP4, CSN3, NFAT5, CX3CL1, GRK2, ENG, CCL3,
SLC6A4, CTH, TAP1, NCBP3, SAA1, PER1, CYP4A11, ERCC6L, BGN, PGRMC1, SCNN1B, CPB1, ASPSCR1, ESR2, CHAT, GLS2, PIGA, PVALB, KCNJ11, KCNJ8, B2M, PON3, HLA-B, CAMK2G, MYD88,
PLA2G2A, DDAH1, CSH1, AOC3, MYLK, LYZ, CYP2C9, CCL5, SLC9A1, MAP3K11, LIPC, HLA-A, CTF1, CTSB, MPV17, SREBF2, GSK3B, BMP7, F9, HTN3, ODC1, CSH2, BBS2, APOA5, ABCG8,
PPIF, SREBF1, FBLL1, ADA, VASP, CSF2, GAP43, EDN3, FBL, CS, SCNN1A, PLA2G10, PDZK1IP1, ADRB3, EPOR, DNM2, SERPINA4, CCNA2, NR1H4, CASR, CXCL1, DDIT3, ROCK2, TXNL4B, AMBP,
STAT1, TRPC1, CALCRL, G6PD, CHGA, TRPC6, MBP, ABCC8, GJA5, MAP4, IGFBP1, PDGFA, CYP17A1, ADORA3, GPANK1, PPARD, ROCK1, CYP3A4, PSMC6, SOAT1, ATP11A, MCAM, TSPAN10, LTF, IL31RA,
IL4, ADAMTS2, SLC1A3, SMAD3, LATS2, CR1, UTS2R, SULT2A1, PTGES, OR10K2, HSF1, UCN, COX5A, PANX1, VKORC1, PIGF, CXCL16, SYP, CD44, ARL6IP5, AKR1B1, BPI, VCAN, MYH6, NLRP3,
CEL, OR10T2, MRS2, ERG, CYGB, PER2, APP, STOX1, RPIA, TIMP3, ITGA4, AHR, SLC2A1, CYP2C19, HRH1, CCM2, ADORA2A, ROCK1P1, FCER1A, GRIA1, ANG, CYP4F2, CAPN2, TNC, HLA-DOB,
IGLL1, CXCR2, FOSB, VEGFB, HLA-G, ELP1, KCNJ1, DDAH2, TIE1, NTS, PROCR, OR4F29, VCL, MAP3K5, P2RX7, BNIP3, NDUFS4, ATIC, FGB, SCD, TRPM4, TRPC3, GRK4, TIMP4, GCH1,
BMP2, KLHL3, LMNA, IL17A, INA, DCN, BGLAP, COMT, MYH11, IL2RA, HSPA8, CFH, KMT2A, APOM, RAMP2, AGTRAP, SRF, PTAFR, IGFBP3, SERPINH1, BMP4, CALB1, MFAP2, RBP4, NALF2,
MMP8, PFKM, ADRA1B, ADRA1A, PYGB, HDAC9, NPHS1, ATF6, CD86, HSPA1B, FGF23, NDUFS7, ADAM17, PYGL, CTSD, PPIA, UBR5, SLC1A1, SLC8A2, EGFR, AGTR2, KRIT1, CD163, CPN1, MMP13,
SOCS3, TRH, RAC2, BCO1, PKD1, ACP3, GRM1, NF1, OR10K1, CCND1, RNASEH2A, PRB3, CYP1A1, HTR1A, HAND2, MTR, SLC9A3, SERPINA1, COL18A1, FUT2, GAS6, DLG4, GGT2P, AOC2, LDB3,
ATF3, FOXO1, NTSR1, SERPINA5, WNK3, MEFV, S100A9, PLGLB1, ABO, CXCL2, KCNMB1, GP6, SLC6A7, ADAM12, HTN1, CCL13, FDFT1, PDGFRB, CRYAB, GLA, NEDD4, GJC1, SMTN, SCAI, ADIPOR1,
ALDH2, NPC1L1, RRBP1, MAOA, LIPE, MAPK9, PYGM, GP1BA, AQP2, TGM4, ADRA2B, EDN2, ITPKC, C1orf105, GDF15, LNPEP, MMP7, GRB2, IDO1, POU2F3, BDKRB1, RPS19, ITGB2, S100A12, CD69,
MAEA, SCN9A, PRDX5, PDYN, LRSAM1, APEH, C1R, TNFRSF12A, EIF2S1, COL4A1, HCAR2, SP6, RCHY1, HDC, GCM1, LGALS3, LTB4R, GUSB, FCGR2A, PRKG1, RAMP1, MC4R, F11R, HMGA2, GLUL,
VDR, GPX3, XBP1, PLA2G4A, CD46, LGALS1, ADORA2B, ENPP1, RAMP3, USF1, PKD1P6, P2RY2, ANGPTL4, HABP2, OGT, NOX5, POLDIP3, TPM1, CXCR3, PRL, TRPC4, NTF3, STK39, ABCB1, RYR2,
TRPV4, WAPL, MDH1, SLC2A10, NONO, SLC22A6, NTN1, CNOT2, GET4, MDH2, IGLV2-8, KCNN4, APOA4, XRCC6, MAPK7, EPHA4, FLNA, RELA, ALOX15, ATM, THY1, APOC1, YME1L1, RARRES2, LAP3,
CDKN2A, RPS6KB1, DAB2IP, UCP1, APOL1, ADIPOR2, HAVCR1, CXCR4, CYP27A1, HMOX2, PRCP, TFRC, TSPAN5, AARD, PCDH8, TGFB3, PTEN, CD1C, IRF1, ATR, CA2, ERN1, CREM, SLC6A2, KCNK2,
XIAP, SLC12A1, ACSL1, AQP1, GNAQ, S100A8, KAT7, ADK, GHSR, KCNJ5, GLP1R, ANXA7, PDE4A, MARK3, CR1L, HK1, CFD, SERPINA12, PXN, TBK1, PROC, CAMP, IFNA1, LRP5, CORIN,
NCAM1, ATF4, PAPPA2, CHD1L, SLC6A11, SLC9A5, FPR2, NCR3, CAV3, IGLV2-14, SPHK1, HAND1, GSTM2, MAOB, C4A, GSTM1, NAA50, LTA, IL21R, SLC22A8, VLDLR, ADD2, CD47, LARS1, NINJ2,
GOLPH3, RBPMS, PHF12, CYP2B6, SLC9A2, TERF2, DNM1L, RGS5, ACO2, ANGPTL3, AMY2A, KCNK3, PAOX, HSD3B1, TRIM37, WDFY2, EFS, CDKN1A, LCK, IARS1, TES, HPX, FTO, SCARF1, ATP2A2,
JAG1, UBAP1, OR6B2, PTP4A1, APLN, FCF1, TGM2, PDGFC, GPER1, VEGFC, GRIN2C, KLF4, CORT, NDUFS3, SP1, KEAP1, GNRH1, CDC42, GDF2, HLA-DRB1, OXSR1, FBN2, F13A1, MYH9, PPT1,
REL, SRP72, GPR17, BSG, SMOX, MC3R, MYDGF, ARG1, ATP1A4, ACRV1, LY96, MMP25, TRPC5, MIR210, NFATC3, PIDD1, NLRP12, MSN, DSC3, UBE2K, IDH2, RBMS1, SLC6A1, CAMK2B, ZHX2,
RTN4R, LBR, PTGER4, TACR1, PNP, SYK, JMJD6, TNFSF10, CUL3, KCNK4, SDC2, MPST, HYOU1, ASIC3, APOC2, TLR9, EFNB2, CXCL9, FGA, CYSLTR2, PIGZ, PRDX2, ANPEP, BMP2K, DLL4,
ANXA2, TLR3, GATA4, ITLN1, ARRB1, SMAD9, CD55, S1PR2, TIMM13, CD80, NGFR, NPTXR, PDCD10, MDK, CYBB, ACKR5, CTBS, WIPF2, CTSC, GRM5, FKBP1A, CDK5, BCL2L11, OR10R2, SYN1,
DNM1, HBB, TRPM6, CDK2, CCR1, RDH11, SLC5A4, SPTA1, SDF4, CLU, ASRGL1, SLC9A9, PRF1, FABP2, CYP2D7, RAG1, ALOX12, P2RX1, CARTPT, EZR, THPO, ATG5, PNOC, AR, CCR7,
COL1A2, RNASE3, FASN, SMAD4, PIK3CG, GSTT4, GSTT1, PTPA, SLC2A9, SZRD1, CYP2D6, F2RL1, ABCC6, SRI, ADD3, CTLA4, FGR, PDXP, TNFSF13B, ENTPD1, SMPD1, GCLC, NR4A1, LBP, WT1,
PARG, GRHL1, TGFB2, CEACAM8, SIX4, FST, PTH1R, RYR1, KCNAB2, CYP1A2, ANXA1, ARF3, TPT1, PLIN1, CD19, HGF, FYN, KLK3, TBX1, PRDX6, IRAK1, CNTF, IRS2, PPARGC1A, CCDC27,
ATP2C1, EED, ADRA2A, PER3, TNFSF4, MASP2, FGFR1, FICD, STIM1, CCL4, HBD, SOAT2, MAP9, CA6, ADM2, NEFH, IGF1R, BLOC1S6, IGF2, TPH1, DAXX, LDHA, APAF1, EGLN3, MET,
PITX1, GABBR1, CACNB2, CLEC3B, PRKCH, COMMD5, NPHS2, RIPK1, TNFRSF14, MBL2, CHRNA4, GAD2, SIRT2, NAAA, ATP5PF, S1PR1, SAR1A, SRY, GZMB, CALR, HAMP, ADIPOQ, HSH2D, CD83, UBE2S,
RAP2B, MARS1, HSD17B6, LIG3, MYL2, SLC9A6, CCN1, HAS1, AZU1, TNFRSF4, RAB1B, IL6R, LRP2, CLCN3, CD276, CES1, SERPINA6, PTK2B, PTPN11, FOXP2, HADHA, IQSEC1, BAK1, UNC5B, MON1A,
DDC, MIR21, DAND5, SERPINE2, GJB6, ECI1, SOX18, MSR1, HAS2, HTRA2, SNRNP70, HSPA5, MAP2K3, MIXL1, PLIN2, TXNIP, PRDX1, CYP20A1, SDC1, INTS11, ST8SIA2, ADAMTS1, HLA-E, IL5, COPS2,
NAT10, DPYSL2, MYEF2, ILK, PTPN3, UMOD, ORAI1, GRIA2, PFN1, P4HB, GPLD1, S100A4, NR1I2, KCNN3, SELENOS, CASP2, IGLL5, AIRE, BMPR1A, TTN, PDE1C, AXL, ITPR1, PLD2, NRP1,
BLVRA, SERP1, ACAP3, DSE, PPARGC1B, CSF3, UCP3, ACOT7, S1PR3, NLE1, CDKN1B, FAAH, KCNK10, SRPX2, RET, CDK11A, HLA-DMA, PATE1, NOXA1, NANP, SHH, SDHB, NCOA1, KCNA2, KCNK9,
TFPI2, FURIN, CCK, LTC4S, DIABLO, MCM8, LAMP2, NRG1, PNPLA2, GAST, ACVR2A, SPARC, MAPKAPK2, HRH2, KLF15, PNLIP, PKM, ABCG2, ELAVL1, HSPG2, IRF6, UCN2, STIP1, TPO, GREM2,
APOLD1, OPTN, GLRX, CLCNKB, MEF2A, CALB2, STAT6, ALLC, SORT1, ABRA, ARL4C, KCNQ1, CHIT1, PLAC1, PDPN, RHD, HES5, SMPD2, DRD2, HSP90B1, PTPRD, SAG, CAPN10, CASQ2, PKLR,
SIRT3, SHD, KCNK6, CRHR1, MAPK1, TFAM, BIRC5, FGF21, SLC5A7, KLK15, IKBKB, NCAN, RFC2, SCUBE1, SLC30A1, TREX1, PYY, MFGE8, NSF, CFB, IRF3, NOSTRIN, BAD, DNAJB1, STAR,
LTA4H, VIM, GNA11, TXN2, CD209, PTCH1, SERPINB2, ZFHX3, OR10A4, PRSS8, PARK7, IL33, C5AR2, ALOX15B, CDKN2B, GAL, PRKN, HTRA1, MAPK10, TJP2, LTBP4, STK10, CPT1A, GLS, SLC7A11,
CFAP74, IGLV3-9, PSMA7, HLA-DRB4, XPNPEP2, GLO1, P2RY1, GSN, TNXB, EHMT1, SMAD7, RBPJ, CRYZ, NOVA2, THBS4, ABCB6, DHX15, CA13, TRAF6, SOX17, RYR3, CTXN2, CLCN6, CXCR1, PDE9A,
HNF1A, PTGDR, SLC3A1, SLC4A4, CDK4, CASQ1, TNXA, GNA15, CENPB, MEGF6, FGG, P2RY12, KRT18, PRSS21, P2RX4, FADS2, SCN8A, CD1D, RHOA, PLA2G2D, PDGFD, MYO6, AMD1, LST1, CAMKK2,
PDE1A, CTSL, CDH13, OPRM1, LAMP1, CTRL, SCN3A, HEY1, ARHGDIA, ERVW-1, NOG, HK2, NEUROD1, SECISBP2, ERBB2, MLN, PTPN12, PTPN1, CYP2E1, TRPV5, C3AR1, SPSB1, PPP1R14A, PDGFRA, LYVE1,
BHMT, GLTP, PCYT1A, NCEH1, GRN, MRC1, CACNA1B, C11orf40, CTSA, MAPK11, FADS1, MAD2L2, NR4A3, SLC17A7, SUCLG2, IFNB1, DES, CFP, EPC2, COL14A1, SORD, MIR145, AURKC, TXNL1, FLVCR2,
UTS2B, YWHAG, CACNA1D, MVD, HPGDS, IGLV3-10, CXCR6, ADAM10, DYNLL1, SIRT6, NFKBIB, EMILIN1, TAT, COG1, MAP2K1, PLA2G6, HRAS, SLC38A4, IFT122, NEUROD4, MAG, KAT5, IL1R1, CTSK, MICA,
CALD1, PPAN, PXDN, PPP3CA, EMG1, CD177, HRG, GPR83, NDUFB11, NAA10, SORL1, GTSE1, WRN, FDPS, NOCT, SLCO1B1, GSTP1, MAP2K4, TSKU, GZMM, CDH2, SUMO3, MLYCD, APCS, CYSLTR1,
INCA1, ASIC2, DCLRE1C, COL1A1, HPSE, FBXO17, HPSE2, SEPTIN3, ANGPTL6, ELOVL6, SH2B3, ICAM3, CSK, THBS2, FLT4, GRP, PDZK1, INPPL1, CDAN1, PENK, MAP1LC3B, H3-7, PLCD3, EXOC3, CA3,
CNN3, MANF, PLEKHA7, UNK, STYK1, F11, TRIB3, ID3, GNAS, NCBP1, ADCY8, FDX1, PDE3A, SLC1A5, WDR20, AGMO, SIRPA, CPA6, H3-3B, H3-3A, SAA2, EIF2AK4, RER1, KIF6, GRIK2,
CEBPD, RHCE, KLF5, ARHGEF16, NSD2, MALL, LAD1, SIRT7, SUMO2, ULK3, KCNE1, RAPGEF2, RNGTT, DCT, IAPP, HPCA, TERT, MYLK3, TRAPPC9, HFE, PEG10, PCSK6, HVCN1, PLCG1, PTDSS1,
STC1, ERVFRD-1, CNR2, HES2, SCAP, AGGF1, COG4, PTPRC, ITGAE, BACE1, TNS1, CXCL5, ERF, MTRR, FUT3, FEV, MFN2, SP8, PAK1, HAT1, EGLN2, CYP2C8, LRRC25, SAMD11, CHST3,
RAG2, CCL21, RNF31, G6PC1, CYP3A5, DDR1, GNB1, MYO5A, CSF1R, IL3, GJD2, TCF7L2, KLF10, ID1, MS4A2, PTHLH, FGF5, CXCL11, PSEN1, HGS, MLXIPL, C8G, SIRT5, FARSA, FOLH1,
NELFCD, RUNX2, IDE, SPHK2, SIRT4, SLC4A8, RGMB, NRF1, ATF2, GHR, DCXR, GHRH, RICTOR, TXNRD1, OSBP, ADAM15, HPGD, C8A, GRM2, ASS1, MARCHF7, PSMA6, SELENON, CRHBP, ARRB2,
RFXANK, RNPEP, OPA1, RHOB, BET1, HNMT, ECE2, LSS, BNIP1, SRCAP, CAND2, CDKN1C, FXYD1, ENDOG, SLC1A7, PARVA, PAH, TBX21, IFNA2, CDH1, GRIN1, FADD, IDH1, PTMS, CAMK4,
SLC26A4, DUSP1, NRGN, ZDHHC23, FKBP4, KCNQ4, SH3BP5, ADGRG6, PEPD, FBLN5, RAB3IL1, NQO1, CKM, HTR3A, TNFRSF18, TLR1, STAB2, TTC34, GH1, TMEM38A, OSCAR, SRR, PPP3CB, AKT2, KIF1B,
ICAM2, CCL7, PDIA3, IGLV5-52, C5, ENOSF1, SGMS2, PLCH2, RXFP1, ABCC9, LDHC, ACAT1, HMGA1, MYH10, CISH, MIR17, FGF4, STK11, FCGR3B, IL18BP, INSIG2, ZNF652, SLC17A6, SPTB, ATP2B3,
FCGR1A, PIGC, IVD, CH25H, TRIM21, CMC4, ZMPSTE24, AHCY, GRIA4, EPHB4, SCN2A, IL13, IKBKG, DAP, BOC, PEX10, SHF, FGFR2, CREG1, MRPS7, CILK1, H6PD, GAD1, ZNF699, HADHB,
HYLS1, MAF, PRG4, IL15, SEMA3A, CHRM3, CKLF, ALYREF, ITPR3, EEF2, NADK, SDHD, TPRG1L, AQP3, WRAP73, KCNQ5, TP53INP1, CYP1B1, PGC, POR, AQP7, IL12A, FUT4, HNRNPK, PCP2,
BBC3, CABCOCO1, PKN1, OGDH, MARK2, LDLRAP1, MMP10, EIF4G2, HNF4A, RLN2, ATP5IF1, ITGB1, PRKD1, GSS, SERPINA3, CRHR2, IL32, AOPEP, SCG2, ANKRD1, OXTR, PSAP, ENO1, CHRFAM7A, AQP9,
TYRO3, RERE, UBE4A, RDX, JUND, CLPS, GABARAP, HCRT, NDUFS2, HDX, IVL, KLF12, SLC50A1, RETNLB, MEN1, IL9R, BRAP, SLC29A1, KCNJ12, VIPR1, RORA, CEBPG, MOGS, ESM1, FBLIM1,
C8B, PRMT1, IL12B, GPBAR1, LGALS2, MIR223, LRPAP1, P2RY6, PPP1R15A, RGS4, ADAR, DLGAP4, SLC17A5, HDAC4, CKB, CIB1, VPS13D, TAF1, RAB3D, POLG, FGF7, CACNA1H, CCL17, NOD2, TNKS,
PTS, BSX, LRP6, PICK1, GRIK1, HSPE1, SLC2A5, C1QTNF5, GPI, HDAC3, GUCY1A1, PAX2, ADAMTS4, ANXA4, ADAMTS7, TRIP12, CCL19, KLHL21, EPAS1, PGR, PIH2, AGXT2, APOF, FXYD5, CHGB,
NOTCH2, TUBA1A, RIPK3, SCGB1A1, ATG7, DFFB, NOTCH2NLA, OPRL1, RASD1, CYP4V2, CFI, KMO, SERPINB6, SLC1A6, FRS2, IGFBP5, PLOD1, CCR3, KCNJ10, CRAT, RPS6, FBXW2, USP48, ABCC2, KYNU,
WNK2, TRIM72, TAMALIN, IFNG, FPR3, TNFSF12, GIN1, PRUNE2, SLC17A3, TMSB4X, MAZ, NFATC2, H2AX, ARHGEF1, MARCKS, ARHGEF11, NPR2, ADAMTSL4, FMO3, ABCB11, P2RY10, SLC43A2, TRIP10, CLDN1, PKHD1,
PLEKHN1, MASP1, NR1H2, TYK2, HAS3, S100G, MAP2K7, SCN5A, DOCK8, CAMK2A, BRD4, SLC14A2, IGFBP2, UCN3, GC, PDHX, TNFSF9, OLIG2, COL4A2, NPTX2, TNFSF11, BTG2, GADD45A, KHK, CD38,
NLN, ADRA2C, PFN4, NPTX1, HEY2, WAC, MIR146A, STK25, GP2, STAT4, LSR, FOXC2, IFI30, SRA1, RACK1, TTPA, ADAMTSL2, KCNJ2, GAN, PPP1CA, CD5, HDAC2, IGHV3-30, NMT1, KALRN,
CHI3L1, ACKR3, ARPP21, PROZ, SYNPO, DDO, NFIC, DMRTA1, FBXO2, EHF, OGG1, USF2, NFIX, KLHL17, FLNB, CLDN7, CLIC1, GPR135, SNRPD1, PFN2, OSM, LIMK1, FOXO4, SMTNL1, MEOX2,
SFTPC, VEGFD, CCN3, LUM, RCAN1, SLC16A2, HSPB2, LAX1, AK1, SLC27A1, BHMT2, HDAC5, PKD2, IL11, WASH7P, ATG4B, ETS1, PHF1, KLRK1, APOBR, EXT1, NTF4, NPEPPS, WASHC1, TOP3A,
GATA3, KCNK17, BRI3, PRDM16, IGFBP4, LACTB, FCN2, SCPEP1, CD180, IRAK4, SDC4, MPL, CUTA, FOSL1, WASH6P, SPAG9, DNMT1, NSL1, HLA-DPB1, TACR3, RAPGEF3, MED28, SLC41A1, MAP1B, AEBP1,
B3GALT4, NR0B2, FLAD1, ANK1, TMEM11, MYH15, SLC18A3, ARHGAP42, CYP27B1, MCOLN1, BIRC3, DNM3, PNMA1, ANGPTL2, CIRBP, KAT2B, TMEM18, B4GALNT2, TNFRSF25, GFER, OPRK1, SLC24A3, SLC10A2, FSTL3, MDM2,
SLC38A1, DHX9, COX4I1, NDRG1, TALDO1, TG, CLTRN, STX4, CCL11, HDAC1, STAM, S100A1, GYPE, PCSK2, SP9, SPTAN1, ADAMTS17, BMP6, FOXO3, EXOC2, IGLV9-49, APOD, SAT1, PTPRN2, CLIP3,
PTN, FGF12, BANF1, DDIT4, PPP3CC, TRIM39, NFIA, GNLY, LYN, MARCKSL1, ZFYVE1, CEBPB, HLA-DQB1, SIK1, ABCB4, HBE1, SLC16A7, CCL23, LPO, VARS1, BMP8B, PPY, PTCRA, AMT, VIT,
ARL2BP, GSAP, DHFR, COQ9, MID2, MRI1, SLCO4C1, CLEC3A, HTRA4, EIF4EBP1, LARGE1, FNDC1, PRNP, PARP2, SMAD6, ADA2, NOD1, CDK5RAP3, TUBGCP4, PTPN22, CD14, CENPS, TRIM65, RELT, ANXA3,
CD74, LRP1B, GRAP2, PPP1CC, HLA-DQB3, SLC6A15, RBP3, METTL13, TREM1, BCKDHA, C1QBP, GPIHBP1, GCK, ENPP2, CROT, MN1, CTSH, HLA-DRB5, SKAP2, ADNP, STAP2, FBXL15, SEPTIN2, SH3PXD2B, AVPR1A,
F13B, INSIG1, MATN1, EGFL7, FCGR2B, HIF3A, MEMO1, INHA, SGMS1, PIK3CB, ATP6V0C, COQ7, NR1I3, NPC1, NEFL, FGL2, ACTA1, NT5C2, CYP8B1, KISS1, HSPB1, BSND, ZBTB48, ABCG4, CASP7,
NXPH4, DPAGT1, IL20RA, SLC16A3, CFTR, HCCAT5, DGAT1, CPT2, MNX1, TCF7, FAT1, SLC22A3, KLHL27, MYL11, ACACA, MIB2, SLC24A1, SARS1, FABP6, MMUT, PRDX3, RXRA, RRM2, ATP1B1, GLI1,
GABRD, WASF3, MAP4K5, SNF8, SFTPB, BRS3, LGALS4, TNFAIP3, ADGRE1, MERTK, CCL20, PI3, ALK, FCN3, COLQ, PEX19, TLR5, DCPS, GCLM, SLC32A1, BBS4, NFKB1, PTPRZ1, MECOM, ACKR1,
RALA, TFCP2, GRK5, CXCL13, FAIM2, ARG2, NAP1L2, LIPA, GPR176, TCERG1, TRAF2, FTCD, CNN1, PNN, RNF34, SPG7, FBXO32, ASPH, C1QTNF1, ACTN4, JAK1, CHRM4, FOXJ2, SLC6A19, EEF1A1,
YWHAB, BEST3, OSTN, ACER3, SLC35E2B, THAP3, UGT2B4, MYL12A, ANGPTL7, CLEC2B, CANX, CREBBP, PCSK7, TXNDC9, SLC6A18, SCNN1D, CASK, RAET1E, IL7R, RCOR1, DNAJC22, GP9, MGST3, BAG1, PEMT,
MYOZ2, SLC16A8, STX8, SEM1, EIF4E, LRRC38, DAO, EPHA2, SMAD5, GIP, RELB, PTPRJ, DMD, HHAT, CYP4A22, EPHB3, ITGA5, MIR221, EDEM2, DRD1, S100A13, SOCS2, HNRNPAB, TRPM3, CLNK,
ADGRL4, LIPI, SEMA6C, MEF2C, SLC5A8, GSTO1, LDHB, FHL1, CD9, GATA6, THEM5, ZSCAN1, IGLV1-50, CRLF1, MUC5B, BHLHE22, HTR2A, EIF4G1, SLPI, RNASE2, SUCNR1, NPAS4, DLK1, KAT8, ATP8A1,
NOXO1, NAIP, TMBIM6, EPHX1, PRAC1, LHB, VCP, SLC24A5, DDR2, ADAMTS3, CCR6, CCL4L2, NDUFA9, PPP5C, RHO, NFATC1, IFNGR1, LPCAT3, IGLV1-36, VAV3, LRBA, VAMP8, TBX5, MRTFA, ATP5F1D
